Organism: Homo sapiens
Source: Enrichr library PFOCR Pathways 2023
Set type: genes read from a pathway figure of a published paper
Resource: https://pfocr.wikipathways.org/

Genes (38):
AIM2, ATF2, BIRC3, BMAL2, CCND3, CDKN1A, CSF2, CSF3R, EPAS1, FGR, FOS, FOXO3, IKBKG, JAK1, LGALS3, MALT1, MAP2K2, MAP2K7, MAP3K14, MAPK3, MAPK8, MMP3, MMP7, MTOR, NFIB,
NKX2-8, PIK3C2B, PIM2, PREX1, PRKCZ, RAC1, RHOC, SMAD2, STAT3, STAT5B, TAOK3, TRIB3, TSC2

Set: PMC5467784 F7
Study: PMC5467784
